MLL1 complex (GO:0071339)
Danio rerio, FishEnrichr library GO Cellular Component 2018

Set type: genes annotated to a Gene Ontology cellular component

Genes (9):
bacc1 chd8 max prpf31 rnf2 ruvbl1 ruvbl2 tex10 zgc:92664
